GO term: negative regulation of cellular response to hepatocyte growth factor stimulus
Species: Macaca mulatta
Database: Gene Ontology annotations
Description: Any process that stops, prevents or reduces the frequency, rate or extent of cellular response to hepatocyte growth factor stimulus.
Identifier: GO:2001113
Synonyms: negative regulation of cellular response to HGF stimulus
Parent terms: is a negative regulation of cellular response to growth factor stimulus; is a regulation of cellular response to hepatocyte growth factor stimulus
Regulates: negatively regulates cellular response to hepatocyte growth factor stimulus
Aspect: biological process
Evidence codes: IEA electronic annotation

Genes annotated directly (1):
- ADAMTS12 (ADAM metallopeptidase with thrombospondin type 1 motif 12): involved in, IEA
